GO Biological Process Annotations 2025
Organism: Homo sapiens
Source: Harmonizome
curated annotations of genes with biological processes

positive regulation of tolerance induction: HLA-G, IRAK3, LILRB2, TGFBR2
  Any process that activates or increases the frequency, rate, or extent of tolerance induction. (Gene Ontology, GO_0002645)
glucosamine metabolic process: GNPDA1, GNPDA2, PGM3
  The chemical reactions and pathways involving glucosamine (2-amino-2-deoxyglucopyranose), an aminodeoxysugar that occurs in combined form in chitin. (Gene Ontology, GO_0006041)
CD80 biosynthetic process: TMEM106A
cAMP/PKA signal transduction: CREB1, EDN1, EDNRA, GDNF, PRKCA
pentitol metabolic process: SORD
  The chemical reactions and pathways involving pentitols, any alditol with a chain of five carbon atoms in the molecule. (Gene Ontology, GO_0019519)
negative regulation of monocyte differentiation: APCS, CDK6, HOXA7, MYC
  Any process that stops, prevents, or reduces the frequency, rate or extent of monocyte differentiation. (Gene Ontology, GO_0045656)
pyrimidine deoxyribonucleoside catabolic process: DPYD
  The chemical reactions and pathways resulting in the breakdown of any one of a family of organic molecules consisting of a pyrimidine base covalently bonded to a sugar deoxyribose (a deoxyribonucleoside). (Gene Ontology, GO_0046127)
succinate metabolic process: ALDH5A1, GAD1, GAD2, SDHA, SDHAF3
  The chemical reactions and pathways involving succinate, also known as butanedioate or ethane dicarboxylate, the dianion of succinic acid. Succinate is an important intermediate in metabolism and a component of the TCA cycle. (Gene Ontology, GO_0006105)
negative regulation of oocyte maturation: NPPC, WEE2
  Any process that stops, prevents or reduces the frequency, rate or extent of oocyte maturation. (Gene Ontology, GO_1900194)
brush border assembly: ANKS4B, CALML4, CDHR2, CDHR5, MYO7B, USH1C
positive regulation of T cell anergy: LILRB4, NR5A2
  Any process that activates or increases the frequency, rate, or extent of T cell anergy. (Gene Ontology, GO_0002669)
negative regulation of erythrocyte differentiation: HOXA5, HSPA9, LDB2, MAFB, ZFP36, ZFP36L1
  Any process that stops, prevents, or reduces the frequency, rate or extent of erythrocyte differentiation. (Gene Ontology, GO_0045647)
peptidyl-serine octanoylation: MBOAT4
  The octanoylation of peptidyl-serine to form peptidyl-O3-octanoyl-L-serine, typical of the protein ghrelin. (Gene Ontology, GO_0018191)
hematopoietic stem cell migration: BCL11B, GAS6, GPLD1, JAM2, JAM3
  The orderly movement of a hematopoietic stem cell from one site to another. A hematopoietic stem cell is a cell from which all cells of the lymphoid and myeloid lineages develop, including blood cells and cells of the immune system. (Gene Ontology, GO_0035701)
saturated monocarboxylic acid metabolic process: ACOT4
  The chemical reactions and pathways involving saturated monocarboxylic acids, any organic acid containing one carboxyl (COOH) group or anion (COO-) and fully saturated C-C bonds. (Gene Ontology, GO_0032788)
chondrocyte development: BMPR1B, BMPR2, EIF2AK3, SOX9, SULF1, SULF2
  The process whose specific outcome is the progression of a chondrocyte over time, from its commitment to its mature state. Chondrocyte development does not include the steps involved in committing a chondroblast to a chondrocyte fate. (Gene Ontology, GO_0002063)
protein polyglycylation: TTLL10, TTLL3, TTLL8
  The addition of glycyl units covalently bound to the gamma carboxyl group peptidyl-glutamic acid. (Gene Ontology, GO_0018094)
methotrexate transport: SLC19A1
  The directed movement of methotrexate, 4-amino-10-methylformic acid, into, out of or within a cell, or between cells, by means of some agent such as a transporter or pore. Methotrexate is a folic acid analogue and a potent competitive inhibitor of dihydrofolate reductase. (Gene Ontology, GO_0051958)
phytosphingosine biosynthetic process: ACER3
  The chemical reactions and pathways resulting in the formation of phytosphingosine, (2S,3S,4R)-2-aminooctadecane-1,3,4-triol. (Gene Ontology, GO_0071602)
growth hormone secretion: CDK16, GHRH, GHRL, GHSR, RAB1A
  The regulated release of growth hormone from secretory granules into the blood. (Gene Ontology, GO_0030252)
trophectodermal cell differentiation: HAND1, HOPX, SRF
  The process in which a relatively unspecialized cell acquires the specialized features of a trophectoderm cell. (Gene Ontology, GO_0001829)
response to diamide: DAXX, HSF1
negative regulation of protein activation cascade: FGA
  Any process that stops, prevents or reduces the frequency, rate or extent of protein activation cascade. (Gene Ontology, GO_2000258)
cell migration involved in vasculogenesis: PDGFRB, RTN4, TBX5
  The orderly movement of a cell from one site to another that will contribute to the differentiation of an endothelial cell that will form de novo blood vessels and tubes. (Gene Ontology, GO_0035441)
negative regulation of neuroblast proliferation: NF1, PTN
  Any process that stops, prevents, or reduces the frequency, rate or extent of the proliferation of neuroblasts. (Gene Ontology, GO_0007406)
collateral sprouting in absence of injury: APP, COBL
  The process in which outgrowths develop from the axons of intact undamaged neurons. (Gene Ontology, GO_0048669)
hepatocyte proliferation: CEBPB, FGL1, IL6, RPS6KA1
  The multiplication or reproduction of hepatocytes, resulting in the expansion of a cell population. Hepatocytes form the main structural component of the liver. They are specialized epithelial cells that are organized into interconnected plates called lobules. (Gene Ontology, GO_0072574)
lutein metabolic process: BCO2
cellular response to thyrotropin-releasing hormone: TSHR
cellular response to vitamin K: GAS6, POSTN
  Any process that results in a change in state or activity of a cell (in terms of movement, secretion, enzyme production, gene expression, etc.) as a result of a vitamin K stimulus. (Gene Ontology, GO_0071307)
